# UDP-N-acetylgalactosamine diphosphorylase activity

Organism: Macaca mulatta
Source: Gene Ontology annotations
Aspect: molecular function
Evidence codes: IEA electronic annotation

Catalysis of the reaction: UTP + N-acetyl-alpha-D-galactosamine 1-phosphate = diphosphate + UDP-N-acetyl-D-galactosamine.

Genes annotated directly (1):
- UAP1 (UDP-N-acetylglucosamine pyrophosphorylase 1): enables, IEA

Identifier: GO:0052630
Synonyms: N-acetylgalactosamine 1-phosphate uridylyltransferase; N-acetylgalactosamine-1-phosphate uridyltransferase activity; UDP-acetylgalactosamine pyrophosphorylase activity; UDP-GalNAc pyrophosphorylase activity; UDP-N-acetylgalactosamine pyrophosphorylase activity; uridine diphosphate-N-acetylgalactosamine pyrophosphorylase activity
Parent terms: is a uridylyltransferase activity
